# AB074278

Organism: Homo sapiens
Source: LncTarD

Targets, other relation (1):
- EMP1 (epithelial membrane protein 1): Urinary bladder cancer, interact with protein, cell proliferation(-); PMID 25165097
